Organism: Canis lupus familiaris
Source: Gene Ontology annotations
Aspect: biological process
Evidence codes: IEA electronic annotation

Genes annotated directly (1):
- NEXMIF (neurite extension and migration factor): involved in, IEA

GO term: negative regulation of neuron migration
Any process that stops, prevents or reduces the frequency, rate or extent of neuron migration.
Identifier: GO:2001223
Synonyms: negative regulation of neuron chemotaxis; negative regulation of neuronal migration
Parent terms: is a negative regulation of cell migration; is a regulation of neuron migration
Regulates: negatively regulates neuron migration
